negative regulation of opsin-mediated signaling pathway
Sus scrofa, Gene Ontology annotations

The process of restoring the photoreceptor cell to its unexcited state after termination of the stimulus (photon).

Identifier: GO:0016059
Parent terms: is a regulation of opsin-mediated signaling pathway; is a negative regulation of response to external stimulus; is a negative regulation of G protein-coupled receptor signaling pathway
Regulates: negatively regulates G protein-coupled opsin signaling pathway
Aspect: biological process
Evidence codes: IEA electronic annotation

Genes annotated directly (3):
- GRK1 (G protein-coupled receptor kinase 1): involved in, IEA
- GRK7 (G protein-coupled receptor kinase 7): involved in, IEA
- ARR3 (arrestin 3): involved in, IEA
